Set: Eosinophilic disorder
Species: Homo sapiens
Database: Enrichr library DisGeNET
Set type: genes associated with a disease
Resource: https://www.disgenet.org

Genes (160):
RARS1, HPGDS, TLR4, THY1, MAP2K3, GATA1, CCDC88C, IGHE, ETNK1, FLNC, IRF7, IL2RA, IL18, ITGB7, FANCB, IRF3, MMP1, IL17F, GATA3, MYH9, NR3C1, IL15, IL2, BDNF, IL5,
COX8A, IKZF2, IL5RA, CD4, LYST, IL10, ICOSLG, CD86, IFNG, HTC2, SHBG, SLC29A2, ANPEP, FKBP5, MBL2, FLVCR2, MYDGF, AOC1, IL3, STAT6, PDGFRA, COX5A, IL11, BCL2, CXCL8,
CEL, IL1B, CSF2, ATP4A, IL33R, ATP12A, LTBR, MYB, CCHCR1, PTGDR, ETV6, NUMA1, MIR223, CCL24, TRAF4, WDR36, AR, IL6, PTGDS, HMGB1, RRBP1, MIR21, CCL17, JAK2, HLA-C,
IL25, FIP1L1, IL1A, PTGS2, QPCT, LTB4R2, DBNL, TP53BP1, CHIC2, NFATC2, GOLGB1, CTNNBL1, TNF, TNC, CCL3, TNFSF4, SFTPA2, TRBV20OR9-2, CEP85L, FKBP4, ITGAM, MBL3P, S100A12, SH2B3, FGFR1,
TRIP11, GATA2, ABL1, IGH, TLR2, KIT, RNASE3, WT1, MYH11, FLT3, LOC102723996, CCR1, PDGFRB, PTGDR2, CTLA4, CSF3, IL33, SLC3A2, IFNA2, TNFRSF9, CXCL10, AHR, BCR, CCL11, RAG2,
PARP1, ISG20, IFNA13, EIF4EBP1, HLA-B, PCM1, NFE2L2, IFNA1, CD80, IL4, SPP1, TGFB1, FEV, IL15RA, OR10A4, IL13, IL9, LAMC2, DTD1, CCL26, SELENBP1, CRLF2, CD2, CD300LF, IFNB1,
VDR, CPOX, TNFSF14, IFNGR1, IL17A, LGALS9, CCL13, CCR3, FN1, CCL5
